GO term: protein phosphatase type 2A complex
Species: Macaca mulatta
Database: Gene Ontology annotations
Description: A protein complex that has protein serine/threonine phosphatase activity that is polycation-stimulated (PCS), being directly stimulated by protamine, polylysine, or histone H1; it constitutes a subclass of several enzymes activated by different histones and polylysine, and consists of catalytic, scaffolding, and regulatory subunits. The catalytic and scaffolding subunits form the core enzyme, and the holoenzyme also includes the regulatory subunit.
Identifier: GO:0000159
Synonyms: PP2A complex
Parent terms: is a protein serine/threonine phosphatase complex
Aspect: cellular component
Evidence codes: IBA biological aspect of ancestor; IEA electronic annotation

Genes annotated directly (1):
- IER5 (immediate early response 5): colocalizes with, IEA

Genes annotated directly: part of, IEA; IBA (8):
PPP2R5A, PTPA, PPP2R2C, PPP2R5C, PPP2R2D, PPP2R5B, PPP2R2B, PPP2R5D

Genes annotated directly: part of, IEA (4):
- NKD1 (NKD inhibitor of WNT signaling pathway 1)
- PPP2CB (protein phosphatase 2 catalytic subunit beta)
- PPP2R2A (protein phosphatase 2 regulatory subunit Balpha)
- PPP2R5E (protein phosphatase 2 regulatory subunit B'epsilon)

Genes annotated directly: part of, IBA (4):
PPP2R1B, A0A5F8AEL1, A0A5F7ZI07, LOC114669841

Genes annotated directly: part of, IBA; IEA (4):
A0A5F8AIH6, F6PNW7, PPP2R1A, PPP2R3A
